Disease: nuclear type mitochondrial complex I deficiency 23
Species: Caenorhabditis elegans
Database: Alliance of Genome Resources disease annotations
Description: A nuclear type mitochondrial complex I deficiency that has material basis in homozygous or compound heterozygous mutation in the NDUFA12 gene on chromosome 12q22.
Identifier: DOID:0112087
Synonyms: MC1DN23
Parent terms: is a autosomal recessive disease; is a nuclear type mitochondrial complex I deficiency
Evidence codes: IEA electronic annotation

Associated genes (1):
- ndua-12 (putative NADH dehydrogenase): implicated via orthology, IEA based on NDUFA12 (Hsa)
